abnormal podocyte morphology
Mus musculus (genes given as human orthologs), Harmonizome dataset MPO Gene-Phenotype Associations

any structural anomaly of a modified epithelial cell of the visceral layer of the Bowman capsule in the renal corpuscle; it has a small perikaryon and a number of primary and secondary foot processes that interdigitate with those of other podocytes and are attached to the outer surface of the glomerular capillary basement membrane (Mammalian Phenotype Ontology, MP_0005326)

Link: http://www.informatics.jax.org/searches/Phat.cgi?id=MP:0005326
Set type: phenotype
Association: gene-phenotype associations from phenotyping studies of knockout mice
Measurement: association by various assays depending on phenotype

Genes (49):
ACTN4, ADIPOQ, AMPD2, ARHGDIA, BCL2, CCNI, CCR2, CD151, CD2AP, CD55, COL18A1, COL4A3, COL4A5, CRIM1, DDR1, FAS, FAT1, FBLN1, FOXC2, GDNF, GNE, GRM1, GSTK1, HPRT1, ITGA1,
ITGA3, LAMA5, LAMB2, LEP, LMX1B, MAFB, MPV17, MYH9, MYO1E, NAGLU, NOTCH2, NPHS1, NPHS2, PDGFRB, PDSS2, PEX13, PIK3C2A, PODXL, PPT1, PTPRO, RRM2B, TAL1, TCF21, WT1
